Organism: Aspergillus nidulans FGSC A4
Source: Gene Ontology annotations
Aspect: molecular function
Evidence codes: IBA biological aspect of ancestor

Genes annotated directly (3):
- ANIA_04497 (MIZ zinc finger domain protein): enables, IBA
- ANIA_10240: enables, IBA
- ANIA_10822 (uncharacterized protein): enables, IBA

GO term: SUMO ligase activity
Catalysis of the transfer of SUMO to a substrate protein via the reaction X-SUMO + S = X + S-SUMO, where X is either an E2 or E3 enzyme, the X-SUMO linkage is a thioester bond, and the S-SUMO linkage is an isopeptide bond between the C-terminal amino acid of SUMO and the epsilon-amino group of lysine residues in the substrate.
Identifier: GO:0061665
Parent terms: is a SUMO transferase activity; is a ubiquitin-like protein ligase activity
